sodium-dependent phosphate transport
Caenorhabditis elegans, Gene Ontology annotations

The directed movement of phosphate into, out of or within a cell, or between cells, by means of some agent such as a transporter or pore, by a mechanism dependent upon sodium ions.

Identifier: GO:0044341
Parent terms: is a phosphate ion transport
Aspect: biological process
Evidence codes: IEA electronic annotation

Genes annotated directly (1):
- ZK563.2 (Sodium-dependent phosphate transport protein 2B): involved in, IEA
